mandibuloacral dysplasia type B lipodystrophy
Saccharomyces cerevisiae S288C, Alliance of Genome Resources disease annotations

A mandibuloacral dysplasia that has material basis in compound heterozygous mutation in the ZMPSTE24 gene on chromosome 1p34 and that is characterized by postnatal growth retardation, craniofacial anomalies such as mandibular hypoplasia, skeletal anomalies such as progressive osteolysis of the terminal phalanges and clavicles, and skin changes such as mottled hyperpigmentation and atrophy. The lipodystrophy is characterized by generalized loss of subcutaneous fat involving the face, trunk, and extremities.

Identifier: DOID:0081129
Synonyms: lipodystrophy type B associated with mandibuloacral dysplasia; MADB; Mandibuloacral Dysplasia with Type B Lipodystrophy
Parent terms: is a autosomal recessive disease; is a mandibuloacral dysplasia; is a lipodystrophy; is a Craniofacial Abnormalities
Evidence codes: IEA electronic annotation

Associated genes (1):
- STE24 (zinc metalloprotease): implicated via orthology, IEA based on ZMPSTE24 (Hsa)
